# GOBP_REGULATION_OF_STEROID_BIOSYNTHETIC_PROCESS

Organism: Mus musculus
Source: MSigDB 2026.2.Mm, GO biological process

regulation of steroid biosynthetic process

Members (102):
- Igf1r (insulin-like growth factor I receptor)
- Fshb (follicle stimulating hormone beta)
- Dkkl1 (dickkopf-like 1)
- Igfbp7 (insulin-like growth factor binding protein 7)
- Sirt1 (sirtuin 1)
- Fgf1 (fibroblast growth factor 1)
- Dab2 (disabled 2, mitogen-responsive phosphoprotein)
- Asah1 (N-acylsphingosine amidohydrolase 1)
- Egr1 (early growth response 1)
- Bglap2 (bone gamma-carboxyglutamate protein 2)
- Nfkb1 (nuclear factor of kappa light polypeptide gene enhancer in B cells 1, p105)
- Igf1 (insulin-like growth factor 1)
- Insig2 (insulin induced gene 2)
- Lep (leptin)
- Gpr146 (G protein-coupled receptor 146)
- Srebf1 (sterol regulatory element binding transcription factor 1)
- Mbtps1 (membrane-bound transcription factor peptidase, site 1)
- Gh (growth hormone)
- Prkaca (protein kinase, cAMP dependent, catalytic, alpha)
- Lhcgr (luteinizing hormone/choriogonadotropin receptor)
- Nr0b1 (nuclear receptor subfamily 0, group B, member 1)
- Akr1c18 (aldo-keto reductase family 1, member C18)
- Snai2 (snail family zinc finger 2)
- Bmp5 (bone morphogenetic protein 5)
- Ifng (interferon gamma)
- Prox1 (prospero homeobox 1)
- Bmp2 (bone morphogenetic protein 2)
- Abcg4 (ATP binding cassette subfamily G member 4)
- Clcn2 (chloride channel, voltage-sensitive 2)
- Apoe (apolipoprotein E)
- Akt1 (Akt serine/threonine kinase 1)
- Bglap (bone gamma carboxyglutamate protein)
- Gfi1 (growth factor independent 1 transcription repressor)
- Pck1 (phosphoenolpyruvate carboxykinase 1, cytosolic)
- Gprc6a (G protein-coupled receptor, family C, group 6, member A)
- Mapk1 (mitogen-activated protein kinase 1)
- Aqp8 (aquaporin 8)
- Nr1d1 (nuclear receptor subfamily 1, group D, member 1)
- Marchf6 (membrane associated ring-CH-type finger 6)
- Il1a (interleukin 1 alpha)
- Nr5a2 (nuclear receptor subfamily 5, group A, member 2)
- Dkk3 (dickkopf WNT signaling pathway inhibitor 3)
- Dhcr7 (7-dehydrocholesterol reductase)
- Wnt4 (WNT family member 4)
- Paqr3 (progestin and adipoQ receptor family member III)
- Snai1 (snail family zinc finger 1)
- Pde8b (phosphodiesterase 8B)
- Lpcat3 (lysophosphatidylcholine acyltransferase 3)
- Cyp17a1 (cytochrome P450, family 17, subfamily a, polypeptide 1)
- Srebf2 (sterol regulatory element binding factor 2)
- Stard4 (StAR related lipid transfer domain containing 4)
- Dgkq (diacylglycerol kinase, theta)
- Pomc (pro-opiomelanocortin-alpha)
- Tspo (translocator protein)
- Dhh (desert hedgehog)
- Abcg1 (ATP binding cassette subfamily G member 1)
- Ddx20 (DEAD box helicase 20)
- Cyp7a1 (cytochrome P450, family 7, subfamily a, polypeptide 1)
- Sf1 (splicing factor 1)
- Atp1a1 (ATPase, Na+/K+ transporting, alpha 1 polypeptide)
- Ppargc1a (peroxisome proliferative activated receptor, gamma, coactivator 1 alpha)
- Pex2 (peroxisomal biogenesis factor 2)
- Ces1e (carboxylesterase 1E)
- Mc2r (melanocortin 2 receptor)
- Gnai1 (G protein subunit alpha i1)
- Fgf15 (fibroblast growth factor 15)
- Mbtps2 (membrane-bound transcription factor peptidase, site 2)
- Idi2 (isopentenyl-diphosphate delta isomerase 2)
- Erlin1 (ER lipid raft associated 1)
- Prkg1 (protein kinase, cGMP-dependent, type I)
- Cga (glycoprotein hormones, alpha subunit)
- Cmtm2a (CKLF-like MARVEL transmembrane domain containing 2A)
- Scp2 (sterol carrier protein 2, liver)
- Fgfr4 (fibroblast growth factor receptor 4)
- Insig1 (insulin induced gene 1)
- Ces1g (carboxylesterase 1G)
- Nr3c1 (nuclear receptor subfamily 3, group C, member 1)
- Bmp6 (bone morphogenetic protein 6)
- Kpnb1 (karyopherin subunit beta 1)
- Tnf (tumor necrosis factor)
- Apob (apolipoprotein B)
- Ces1f (carboxylesterase 1F)
- Erlin2 (ER lipid raft associated 2)
- Star (steroidogenic acute regulatory protein)
- Npy1r (neuropeptide Y receptor Y1)
- Sec14l2 (SEC14-like lipid binding 2)
- Armc5 (armadillo repeat containing 5)
- Chlsn (cholesin)
- Fancd2os (Fancd2 opposite strand)
- Fdps (farnesyl diphosphate synthetase)
- Adora2b (adenosine A2b receptor)
- Igf2 (insulin-like growth factor 2)
- Por (cytochrome p450 oxidoreductase)
- Ggcx (gamma-glutamyl carboxylase)
- Malrd1 (MAM and LDL receptor class A domain containing 1)
- Qki (quaking, KH domain containing RNA binding)
- Creb1 (cAMP responsive element binding protein 1)
- Scap (SREBF chaperone)
- H6pd (hexose-6-phosphate dehydrogenase (glucose 1-dehydrogenase))
- Ces1a (carboxylesterase 1A)
- Rest (RE1-silencing transcription factor)
- Hrh1 (histamine receptor H1)

Exact source: GO:0050810
